Set: TG(18:1(11Z)/18:2(9Z,12Z)/22:6(4Z,7Z,10Z,13Z,16Z,19Z))
Species: Homo sapiens
Database: Harmonizome dataset HMDB Metabolites of Enzymes
Link: http://www.hmdb.ca/metabolites/HMDB49406
Set type: metabolite
Association: protein-metabolite associations by manual literature curation
Measurement: association by literature curation

Genes (34):
PNLIPRP2, MOGAT1, APOA1, CPT1A, CD36, CETP, LIPE, MOGAT3, PNPLA4, APOA4, PNPLA3, CPT1B, LIPG, CEL, APOE, APOA5, APOC3, LIPA, MGLL, CES1, CPT2, LPL, PNLIPRP1, SLC27A1, LIPF,
PNLIP, MTTP, MOGAT2, P4HB, DGAT2, PLB1, APOB, DGAT1, LIPC
